# adult octopaminergic subesophageal VM neuron

Organism: Drosophila melanogaster
Source: Alliance of Genome Resources curated wild-type expression

Octopaminergic neuron whose cell body is located along the ventral midline of the adult gnathal ganglion of the adult brain. Two main subtypes can be identified: VPM and VUM (Busch et al., 2009). These are arranged into a cluster in each gnathal neuromere (Busch et al., 2009).

Genes expressed here (2):
- Octbeta1R (Octopamine beta1 receptor): (adult stage, in situ reporter) PMID:32060912
- Tdc2 (Tyrosine decarboxylase 2): (adult stage, in situ reporter) PMID:19235225

Further genes annotated to more specific terms (1):
Tbh

Identifier: FBbt:00110147
Synonyms: OA-VM; ventral median octopaminergic neuron
Parent terms: is a gnathal ganglion neuron; is a adult interneuron; is a adult octopaminergic neuron
Child terms with annotated genes: adult mandibular octopaminergic VM neuron (2); adult labial octopaminergic VM neuron (1); adult octopaminergic subesophageal VPM neuron (1); adult octopaminergic subesophageal VUM neuron (2)
